Gene set: H3K4me3 BJ hg19
Species: Homo sapiens
Database: Enrichr library ENCODE Histone Modifications 2015
Set type: genes marked by a histone modification in a cell type, from ChIP-seq
Resource: http://genome.ucsc.edu/ENCODE/downloads.html

Genes (1883):
AAK1, AARD, ABCD2, ABCE1, ABCG4, ABHD1, ABHD14A, ABHD14A-ACY1, ABHD6, ABLIM1, ACBD7, ACIN1, ACOT7, ACOX1, ACP7, ACTC1, ACTL10, ADAM11, ADAM32, ADAMTS15, ADAMTS17, ADAMTS19, ADAMTS5, ADAT3, ADCY4,
ADCY9, ADGB, ADGRA2, ADGRA3, ADGRE5, ADGRF3, ADGRG6, ADGRL2, ADIPOR1, ADM2, ADO, ADORA2B, ADPRH, ADRA1B, ADRA1D, ADSL, AGFG1, AGL, AGO2, AGPAT1, AGPAT5, AGPS, AGTR1, AHSA1, AK4,
AKAP13, AKIRIN2-AS1, ALDH16A1, ALDH1A3, ALDH1L1, ALDH5A1, ALDOC, ALKBH5, ALKBH7, AMDHD1, AMOT, AMPH, ANKEF1, ANKRD11, ANKRD18B, ANKRD20A5P, ANKRD27, ANKS1A, ANTKMT, ANXA2R, ANXA4, AOX1, AP1S3, AP5B1, AP5S1,
APBB1, APH1A, APLN, APP, AQP5, ARFGAP2, ARFGEF1, ARHGAP11A, ARHGAP11B, ARHGAP17, ARHGAP20, ARHGAP29, ARHGAP31, ARHGAP40, ARHGAP6, ARHGEF11, ARHGEF12, ARHGEF17, ARHGEF26-AS1, ARID1A, ARIH2OS, ARL6IP6, ARMC3, ARMC6, ARPC4,
ARPC4-TTLL3, ARPP19, ARSD, ART5, AS3MT, ASXL1, ATAD3B, ATG4D, ATOSA, ATP10D, ATP8A2, ATP8B3, ATXN7L3, AURKB, AVL9, AXIN1, AXL, B3GAT3, B3GNT7, B4GALNT3, B4GALNT4, BAALC, BAHD1, BAIAP2, BAZ1A,
BAZ1B, BBC3, BBS9, BCAP29, BCL10, BCL7A, BCL7B, BCO1, BCO2, BCR, BEAN1, BEX2, BHLHE41, BICD1, BIK, BIRC2, BLOC1S6, BMP2, BMP8A, BMPR2, BMS1, BOC, BOD1L1, BOK, BOK-AS1,
BPTF, BRD3, BRME1, BROX, BRSK1, BSG, BTAF1, BTBD9, BTD, BYSL, C11orf52, C11orf91, C12orf56, C17orf107, C1orf35, C1orf54, C1RL-AS1, C2CD4A, C2CD5, C2orf72, C3orf38, C3orf52, C3orf80, C8orf48, CABCOCO1,
CACNA1A, CACNB4, CACTIN-AS1, CACYBP, CAHM, CALCRL, CALM2, CAMK1D, CAMSAP1, CAND2, CAPN1, CAPRIN2, CARD10, CARD8-AS1, CARINH, CARMIL1, CASD1, CASKIN1, CASP9, CASZ1, CBS, CBX3, CC2D2A, CC2D2B, CCBE1,
CCDC102B, CCDC134, CCDC138, CCDC142, CCDC157, CCDC174, CCDC181, CCDC184, CCDC22, CCDC28A, CCDC28B, CCDC38, CCDC50, CCDC61, CCDC63, CCDC74A, CCDC85A, CCN3, CCNJ, CCNT1, CCZ1B, CD200, CDC14A, CDC14B, CDC25A,
CDC42BPG, CDC7, CDCA2, CDH2, CDK11A, CDK11B, CDK2AP2, CDK5R2, CDKL2, CDNF, CDON, CDYL2, CENPBD1P, CENPL, CENPO, CENPS, CENPS-CORT, CENPT, CEP162, CEP250, CEP63, CEP97, CERCAM, CERS2, CERT1,
CES1P1, CFAP300, CFAP46, CFAP65, CFAP77, CFH, CFL2, CGGBP1, CGREF1, CHAC2, CHD3, CHD9, CHLSN, CHMP4A, CHMP4C, CHORDC1, CHRDL1, CHRNA5, CHRNA7, CHST10, CHST3, CHST6, CHSY1, CIDECP1, CILP2,
CIT, CITED4, CKS2, CLDN11, CLEC3B, CLHC1, CLPSL2, CLPTM1L, CLSTN1, CMPK2, CMTM6, CMTM7, CNIH3, CNKSR2, CNN2, CNNM2, CNOT9, CNPY2, CNPY3, CNR1, CNTNAP2, COCH, COL11A1, COL1A2, COL2A1,
COL6A4P1, COL8A1, COPA, COPS8, COQ10A, COQ6, COQ8B, CORO1A, CORO1B, COX10, COX15, COXFA4L3, CPD, CPE, CPEB2, CPOX, CPS1, CR1L, CRAMP1, CRIP2, CRIP3, CRTC3, CRY1, CRYZ, CSAD,
CSTF2T, CT62, CTBP2, CTC1, CTDNEP1, CTDSP1, CTDSP2, CTDSPL2, CTSA, CTSF, CXADR, CXCL1, CXCL14, CXCL2, CXCL3, CXCR4, CXXC1, CYB5D1, CYLD, CYP2J2, CYP2S1, CYP39A1, CYP46A1, CYS1, DALRD3,
DARS2, DAW1, DBF4, DCC, DCHS2, DCLK1, DCLRE1A, DCPS, DDX1, DDX39B, DEDD2, DELE1, DGAT2, DGCR6, DGCR8, DGKD, DHDH, DHFR2, DHRS4L1, DHX30, DHX57, DIP2C, DIPK2A, DIS3, DIS3L2,
DISP3, DKK2, DLG1, DLG4, DLX2, DLX3, DLX6, DMAC2L, DMXL1, DNAAF19, DNAH10, DNAH11, DNAH7, DNAH8, DNAJC13, DNAJC28, DNAJC4, DNAJC6, DNAJC7, DNM1, DNMT3B, DOCK1, DOCK2, DOCK8, DOK5,
DOK7, DORIP1, DPH6, DPY19L2P2, DPY19L2P4, DPY19L3, DPYS, DPYSL2, DRC11, DRC5, DRC9, DTX4, DUSP19, DUSP2, DUSP26, DUT, DYNC1I1, DYNC2I2, DYSF, DZIP1L, E2F6, EBF3, ECT2L, EFCAB7, EFHD1,
EFNA4, EFNB2, EGLN3, EGR4, EIF1AX, EIF3F, EIF4E1B, EIF4G3, EIF5A2, ELAPOR1, ELL3, ELOVL3, ELOVL6, ELP1, ELP6, EML1, EML5, EML6, ENDOG, ENDOV, ENKUR, ENO1-AS1, ENOSF1, ENOX1, ENPEP,
ENPP2, ENY2, EOGT, EPB41L3, EPB41L4A-DT, EPC2, EPHB2, EPHX2, EPM2A, EPN2, EPSTI1, ERAP1, ERCC1, EREG, ESM1, ESPL1, EVA1B, EVC, EWSR1, EXD1, F10, F11R, F2RL1, FAABTP, FABP5P3,
FADD, FAHD2B, FAM111B, FAM117B, FAM151B, FAM161B, FAM168B, FAM171A1, FAM184B, FAM185A, FAM219B, FAM222A, FAM47E-STBD1, FAM76B, FAM86B1, FAM89B, FAM91A1, FANCB, FANCG, FARP1, FARS2, FAS-AS1, FASTKD2, FBRSL1, FBXL13,
FBXL15, FBXL19, FBXL8, FBXO25, FBXO45, FBXW11, FBXW7, FDX1, FDXACB1, FEM1A, FEN1, FER1L5, FGFR4, FGFRL1, FHIP1A, FIBCD1, FIGN, FIS1, FJX1, FKBP8, FLJ34208, FLJ35024, FLT1, FMNL1, FMNL2,
FMO5, FOXA1, FOXD1, FOXF2, FOXN2, FOXP1, FRAS1, FRMD3, FRMPD1, FRMPD4, FST, FSTL3, FTSJ3, FUT2BP, FXR1, FYTTD1, FZD2, FZD5, FZD7, GADD45G, GADL1, GALNT5, GALNT6, GARIN5A, GARS1,
GATD1, GCHFR, GCSH, GDPD5, GEMIN6, GEMIN8P4, GEN1, GFPT2, GFRA2, GFRA3, GGTA1P, GID8, GJA3, GJC3, GK5, GLIPR1L1, GLRA2, GLT8D1, GLUD2, GLUL, GLYCTK, GNG5, GNG8, GNL3, GNMT,
GOLIM4, GORASP1, GPATCH1, GPHRB, GPN1, GPN3, GPR161, GPR173, GPR19, GPR3, GPR37, GPR83, GPSM1, GPT2, GPX7, GRAMD1B, GRIN3B, GRM2, GSDMD, GSE1, GSTO2, GSTP1, GTF2A1, GTF2H2C, GTF2H2C_2,
GTF3C4, GUCY1A2, H2AC13, H2AC14, H2AC15, H2AC20, H2AC4, H2BC12, H2BC15, H2BC18, H2BC26, H2BC6, H3C3, H3C6, H4C12, H4C9, HAAO, HAP1, HAR1B, HAS2, HAUS4, HCFC1R1, HCN3, HDAC4, HECW2,
HENMT1, HERC1, HERPUD1, HEXD, HIGD2A, HIP1R, HIPK1, HIPK3, HLA-H, HLCS, HMBS, HMCN1, HMSD, HNRNPUL2, HNRNPUL2-BSCL2, HOXA13, HOXA4, HOXC13, HOXC8, HOXD11, HOXD13, HS3ST3B1, HS6ST3, HSD11B2, HSD17B7,
HSD17B7P2, HSD52, HSPA1L, HSPA7, HSPB2, HSPB2-C11orf52, HTR1B, HTR2A, HTR7, HTRA1, HTRA2, HTT, HTT-AS, IAH1, ICA1L, ICAM5, ICOSLG, IDI1, IER5, IFI44L, IFIH1, IFITM2, IFNLR1, IFT172, IFT25,
IFT70B, IFT74, IGFBP2, IGFBP3, IGFBPL1, IGSF3, IK, IL17D, IL1RAPL1, IL6R, IMMT, INA, ING1, INGX, INSYN2B, INTS13, IPO13, IRAK3, IRF1, IRF6, IRF7, IRS1, IRS2, IRX1, IRX3,
IRX5, ISG20, ISL1, ISL2, ISY1, ISY1-RAB43, ITGB3BP, ITGB4, ITGB5, ITPA, ITPRIPL1, IVD, JADE1, JADE2, JARID2, JAZF1-AS1, JDP2, JHY, JOSD1, JPH1, JTB, KAT2B, KAT6A, KBTBD11, KBTBD3,
KCNAB2, KCNJ11, KCNJ12, KCNJ3, KCNK13, KCNK5, KCNMB4, KCNN2, KCNS2, KCNT2, KCTD14, KCTD16, KCTD20, KCTD3, KCTD8, KDM4A, KDM7A, KDM8, KHDRBS1, KHNYN, KIAA0319, KIAA0319L, KIAA0586, KIAA1586, KIF13B,
KIF1B, KIF20B, KIF9, KIF9-AS1, KIRREL2, KLC3, KLF13, KLF16, KLF3-AS1, KLHL17, KLHL18, KLHL3, KLHL32, KPNA3, KRIT1, KRT7, LACC1, LAMB1, LAMC1, LAMTOR5, LAP3, LAPTM4A, LARP1B, LARP6, LATS1,
LCORL, LDB1, LDHD, LEF1, LENG1, LGALSL, LGI3, LGR4, LHFPL1, LHFPL3, LHX9, LIG3, LIN9, LINC-PINT, LINC00240, LINC00466, LINC00471, LINC00472, LINC00473, LINC00526, LINC00954, LINC01138, LIX1L, LLGL1, LMNB1,
LMNTD1, LNPEP, LOC100128071, LOC100128338, LOC100129250, LOC100129845, LOC100130451, LOC100130557, LOC100130581, LOC100130691, LOC100130950, LOC100131193, LOC100131691, LOC100132111, LOC100132352, LOC100133315, LOC100133612, LOC100134368, LOC100286793, LOC100287216, LOC100287616, LOC100287944, LOC100288069, LOC100288432, LOC100289509,
LOC100289561, LOC100294362, LOC100302401, LOC100499177, LOC100505702, LOC100505854, LOC100505933, LOC100506428, LOC100506649, LOC100506686, LOC100506757, LOC100506930, LOC100507032, LOC100507055, LOC100507173, LOC100507401, LOC100507421, LOC100507462, LOC100507557, LOC100507589, LOC100630918, LOC100630923, LOC150776, LOC154761, LOC220729,
LOC220906, LOC255130, LOC283089, LOC283335, LOC283683, LOC284408, LOC284798, LOC285074, LOC286059, LOC286189, LOC286190, LOC338799, LOC340544, LOC375190, LOC375196, LOC387647, LOC387723, LOC388588, LOC388906, LOC389247, LOC389791, LOC400027, LOC400456, LOC400752, LOC400891,
LOC401980, LOC402160, LOC439949, LOC439994, LOC440356, LOC440434, LOC440700, LOC643037, LOC643733, LOC645513, LOC728084, LOC728323, LOC728392, LOC728739, LOC728743, LOC729234, LOC729678, LOC731223, LOC731275, LOC93622, LPAR3, LPAR4, LPIN3, LPP, LPP-AS2,
LRATD1, LRBA, LRCH3, LRFN4, LRIG3, LRP11, LRP3, LRRC32, LRRC37A3, LRRC42, LRRC8C-DT, LRTOMT, LSM11, LSM5, LTBP2, LTBP3, LURAP1, LUZP2, LYN, LYPD5, LYSMD2, MADD, MAGI2-AS3, MAIP1, MAML1,
MANSC1, MAP2K7, MAP3K1, MAP3K21, MAP3K6, MAP4, MAPK6, MAPKAPK5, MAPKAPK5-AS1, MAPRE3, MARCHF4, MARCHF6, MARCHF8, MARCHF9, MARVELD1, MAST2, MAT2A, MATCAP1, MATCAP2, MATR3, MB21D2, MBD3, MBLAC1, MBNL3, MBOAT2,
MBTPS2, MC4R, MCC, MCM7, MCOLN2, MCOLN3, MDGA1, ME1, MED24, MEGF9, MEIG1, MEIOC, MEIS1, MEIS3, MELK, MELTF, MEMO1, MESP2, METTL18, METTL24, METTL2A, MFSD1, MFSD2B, MFSD6, MGAT1,
MGC16275, MIAT, MICAL1, MICOS13, MIDEAS, MINAR1, MIR125B1, MIR1292, MIR1469, MIR1470, MIR17HG, MIR193A, MIR199B, MIR21, MIR212, MIR3189, MIR3197, MIR330, MIR3613, MIR3655, MIR3656, MIR365A, MIR3661, MIR3665, MIR3678,
MIR3687, MIR3928, MIR3936HG, MIR3960, MIR423, MIR4469, MIR4492, MIR4505, MIR4634, MIR4638, MIR4645, MIR4664, MIR4683, MIR4754, MIR4787, MIR574, MIRLET7BHG, MIRLET7I, MIS12, MIS18BP1, MIXL1, MKRN1, MKS1, MLEC, MLF2,
MLLT1, MLST8, MMP28, MN1, MOB2, MOB4, MOCS2, MORC2-AS1, MPC2, MPV17L, MPZL3, MRI1, MROH8, MRPL13, MRPL28, MRPL4, MRPL48, MRPL54, MRPL57, MRPS12, MRRF, MT1F, MT3, MTARC2, MTBP,
MTHFD2L, MTHFS, MTNAP1, MVB12B, MVD, MXI1, MYB, MYC, MYCBP2, MYCBPAP, MYH7B, MYNN, MYORG, MYPN, MYRIP, MZT2A, MZT2B, N4BP2, N4BP2L1, NAA38, NACAD, NAGLU, NALF1, NAP1L1, NAP1L4,
NAT14, NBPF1, NCAPD2, NCR3LG1, NDFIP2, NDN, NDP, NDUFV2, NECAB1, NECTIN3, NEDD4, NEFM, NEK8, NELFCD, NEMP2, NEURL1, NEURL3, NFATC2, NFE2L2, NFE2L3, NFIA, NFKB1, NFKBIZ, NHLRC1, NHLRC2,
NICOL1, NIPAL1, NIPAL2, NIPSNAP1, NKAPL, NKX6-1, NME3, NMRAL2P, NMU, NNMT, NOCT, NOG, NONO, NOP53, NOPCHAP1, NOS1AP, NOTCH2NLA, NOVA1, NPAS3, NPC1, NPEPPS, NPHP3-AS1, NPL, NPPC, NPR1,
NPRL2, NPTX2, NPY1R, NR2C2, NRARP, NRM, NRP2, NRROS, NT5C1A, NT5DC1, NTN3, NTN4, NTNG1, NTPCR, NTRK3, NUCB2, NUDT15, NUDT19, NUMA1, NUP153, NUP160, NUP42, NUP62, NUS1, OCEL1,
ODR4, OLFML2A, OPRL1, ORAI1, OTUD4, OTUD5, OTX1, OXGR1, P2RX5, P2RX5-TAX1BP3, P2RY1, P2RY2, P3H3, P3H4, PABPC1L, PACS2, PAGR1, PAIP1, PAK1IP1, PAK6-AS1, PALS2, PANK4, PAQR5, PARD6B, PATJ,
PATZ1, PAXIP1, PBRM1, PBX4, PBXIP1, PC, PCBD1, PCBD2, PCDHA7, PCDHB14, PCDHB15, PCDHB3, PCDHB9, PCDHGA1, PCDHGA10, PCDHGA3, PCDHGA4, PCDHGA5, PCDHGA6, PCDHGA7, PCDHGB1, PCDHGB2, PCDHGB5, PCDHGB6, PCDHGB7,
PCGF1, PCSK6, PCYOX1, PDE1B, PDE7A, PDE8A, PDHX, PDPR, PDZD4, PEF1, PELO, PES1, PEX13, PF4, PFDN4, PFKFB2, PFN4, PGAM1, PGAP3, PGBD1, PGBD2, PGGHG, PHF8, PHPT1, PHTF1,
PIEZO1, PIGB, PIGS, PIGV, PIK3AP1, PIK3CD, PIP4K2B, PIR, PITPNC1, PITX3, PJVK, PKIA, PKIG, PKN3, PKP1, PLAA, PLAAT5, PLAC9, PLBD1, PLCB4, PLCD4, PLCL1, PLD1, PLEK2, PLEKHA2,
PLEKHA8, PLEKHH1, PLEKHM1P1, PLK1, PLOD2, PLSCR1, PLXNC1, PMS2P1, PMS2P5, PNPLA7, PODN, POGK, POLA1, POLE4, POLG, POLR1G, POLR2A, POLR2J3, POLR3D, POLR3GL, POU2AF3, POU3F2, PPFIA2, PPFIA3, PPIL6,
PPM1N, PPP1R12A, PPP1R3G, PPP1R42, PPP1R9A, PPP2R5A, PPP3CA-DT, PPP6R3, PRDM1, PRDM16, PRKG1, PRNP, PROSER3, PRPF3, PRPF31, PRPS2, PRR5-ARHGAP8, PRRG4, PRSS12, PRSS35, PSMA1, PSMB2, PSMD13, PSMD14, PTBP2,
PTGES2, PTGR3, PTMA, PTP4A1, PTPMT1, PTPN11, PTPN21, PTS, PTTG1, PXT1, PYGO1, PYGO2, QDPR, QKI, RAB12, RAB18, RAB21, RAB27B, RAB39A, RAB3C, RAB40C, RABL2A, RABL2B, RAD21-AS1, RAET1K,
RALGAPA1, RALY, RANBP1, RAPGEF3, RARRES1, RASA1, RASA2, RASA4, RASGRF2, RASSF2, RASSF4, RBKS, RBM24, RBMS1, RCAN1, RCAN3, RCAN3AS, RCOR2, RDH14, REEP6, REL-DT, RESF1, REV1, RFC4, RFTN2,
RGS11, RGS16, RGS17, RGS22, RHBG, RHEB, RHOC, RHPN1, RIBC1, RIC3, RIMS1, RIMS3, RIN2, RIPPLY2, RITA1, RMND5A, RNF103-CHMP3, RNF121, RNF146, RNF180, RNF185, RNF19B, RNF212, RNF215, RNF38,
RNF43, RNF5P1, RNPS1, RO60, RORB, RPL15, RPL23AP53, RPL23AP7, RPL23AP82, RPL27A, RPL32P3, RPP38, RPP38-DT, RPP40, RPRD1B, RPRD2, RPRML, RPS10, RPS10-NUDT3, RPS19, RPS9, RSPH3, RSPO3, RTL8A, RTL8B,
RTN1, RTN4RL2, RUBCNL, RUNDC3B, RUNX1T1, RUSC1-AS1, RXFP1, RYBP, SACK1B, SAMD10, SAP30, SARM1, SAXO2, SCAMP2, SCAMP4, SCAND3, SCCPDH, SCN1B, SCNN1G, SCUBE3, SCYL2, SCYL3, SDC1, SDHAP1, SEC11A,
SEC11C, SEC22C, SEC23B, SELENOH, SEMA3C, SEMA4B, SEPTIN7P2, SEPTIN7P9, SERF2-C15ORF63, SERHL2, SERTAD4, SERTAD4-AS1, SESN3, SESTD1, SEZ6L2, SFI1, SGCB, SGF29, SGK3, SGMS2, SGPP1, SGSM1, SH2B1, SH3RF2, SH3TC1,
SHFL, SHISA4, SHLD1, SHLD2, SHPRH, SIAH2, SIDT2, SIM1, SIMC1, SLC12A2, SLC12A5, SLC16A12, SLC17A9, SLC18B1, SLC19A3, SLC22A4, SLC24A3, SLC25A10, SLC25A14, SLC27A3, SLC2A1, SLC2A14, SLC2A4, SLC35A1, SLC35E2B,
SLC38A3, SLC39A8, SLC4A1AP, SLC68A1, SLC6A20, SLC6A4, SLC6A6, SLC71A2, SLC71A3P, SLC9A8, SLF2, SLFN12L, SLX4IP, SMAD2, SMAD3, SMC3, SMG7-AS1, SMIM10L2A, SMIM13, SMIM19, SMIM43, SMIM7, SMO, SMURF2, SMYD2,
SNAI3, SNAI3-AS1, SNAP23, SNAP47, SNCB, SNHG4, SNORA14B, SNORA16A, SNORA78, SNORA7A, SNORA84, SNORD12, SNORD12C, SNORD18A, SNORD25, SNORD26, SNORD43, SNORD50A, SNORD54, SNORD55, SNORD60, SNORD61, SNORD68, SNORD74, SNRPA,
SNRPD3, SNTB1, SNX25, SNX3, SNX33, SNX5, SORT1, SOWAHD, SOX12, SP1, SP140L, SP3, SP5, SPACA5, SPAG4, SPATA2, SPATA33, SPEN-AS1, SPMAP1, SPMIP4, SPON1, SPR, SPRED1, SPTBN4, SPTSSA,
SPTSSB, SRP54, SRP9, SRSF8, SRXN1, SS18L1, SSH2, SSR4, SSTR1, SSTR2, ST13, ST6GAL1, ST6GALNAC2, STAC, STAG3, STARD4, STC2, STEAP2, STK11, STK11IP, STK3, STK32B, STKLD1, STON1-GTF2A1L, STPG2,
STRIP2, STUB1, STX10, STX3, STXBP5, SUGP2, SUGT1P1, SUMO3, SUZ12, SUZ12P1, SVIL, SYCP2L, SYN1, SYNCRIP, SYNGR4, SYNM, SYPL1, SYT9, TACR1, TADA2A, TAF3, TAF4, TAF6, TAF9, TARBP1,
TARS2, TASOR, TBC1D1, TBC1D4, TBC1D9B, TBCD, TBCK, TBPL1, TBX2, TBXAS1, TCEA1, TCP11L1, TDRD9, TEN1, TEN1-CDK3, TENT4B, TEP1, TERF1, TFAP2E, TFPI2, TGFA, TGFB3, TGFBR1, TGIF1, TGOLN2,
THAP7, THAP7-AS1, THAP8, THBD, THEM4, THEMIS2, TIGD1, TIGD3, TIMM13, TIMM17B, TIMM8A, TIMM9, TLCD4-RWDD3, TLCD5, TLK2, TLL1, TLR2, TLR5, TMCC3, TMEFF1, TMEM108, TMEM109, TMEM123, TMEM138, TMEM144,
TMEM150C, TMEM151A, TMEM158, TMEM17, TMEM181, TMEM185B, TMEM186, TMEM204, TMEM205, TMEM221, TMEM248, TMEM25, TMEM42, TMEM53, TMEM59L, TMEM62, TMEM63A, TMEM74, TMEM86A, TMEM91, TMEM98, TMSB4Y, TMTC2, TNFAIP3, TNIK,
TNRC18, TNRC6A, TNRC6B, TOB2P1, TONSL, TOR1B, TOR4A, TP53INP1, TP53INP2, TPD52, TPRA1, TPRN, TRAF3, TRAF3IP2-AS1, TRAF5, TRAPPC4, TRIM28, TRIM7, TRMT11, TRMU, TRPC1, TRPC3, TRPC4, TRPM4, TSGA10,
TSPAN2, TSPYL3, TSPYL5, TSR1, TSSK3, TTC19, TTC21A, TTC23L, TTC29, TTC32, TTC9, TTLL11, TTPA, TUBA8, TUBGCP2, TVP23B, TXLNA, TXLNB, TXNL4B, TYW1, UAP1L1, UBAC2, UBC, UBE2B, UBE2E1,
UBE2E2, UBE2I, UBE2Q2, UBE2S, UBE3C, UBLCP1, UBN2, UBR5, UBTF, UFC1, UGT8, ULK1, UMPS, UNC13A, UNC45A, UNC80, UNK, UPF2, UPP1, USP34, UST, VAMP3, VAMP4, VAX1, VCAN,
VIT, VMA22, VPS37C, VPS4A, VSNL1, VWA1, VWA3B, WASH2P, WASHC2A, WASHC2EP, WBP1, WBP4, WDFY3, WDR11, WDR26, WDR37, WDR45, WDR70, WHAMMP2, WNK3, WNT2, WNT5A, WSCD1, WSCD2, XKR9,
YAP1, YIPF6, YJU2, YPEL2, YTHDF2, YWHAH-AS1, YWHAQ, YY1AP1, ZAR1, ZBBX, ZBED3, ZBTB20, ZBTB37, ZBTB44, ZBTB7A, ZBTB8B, ZC3H12C, ZCCHC12, ZCCHC14, ZCCHC2, ZCWPW1, ZDBF2, ZDHHC14, ZDHHC21, ZFAND1,
ZFAND3, ZFP3, ZFP36L1, ZFP64, ZFP69, ZFP82, ZFPL1, ZFX, ZFYVE28, ZFYVE9, ZHX1-C8orf76, ZIK1, ZMYND11, ZMYND12, ZNF107, ZNF148, ZNF165, ZNF177, ZNF2, ZNF22-AS1, ZNF286A, ZNF296, ZNF318, ZNF322, ZNF334,
ZNF335, ZNF33B, ZNF354C, ZNF362, ZNF365, ZNF395, ZNF41, ZNF414, ZNF428, ZNF446, ZNF460, ZNF491, ZNF493, ZNF501, ZNF510, ZNF511, ZNF544, ZNF560, ZNF568, ZNF57, ZNF570, ZNF574, ZNF582, ZNF587, ZNF629,
ZNF641, ZNF652, ZNF658, ZNF688, ZNF697, ZNF702P, ZNF711, ZNF717, ZNF740, ZNF768, ZNF771, ZNF773, ZNF777, ZNF784, ZNF787, ZNF793, ZNF815P, ZNF829, ZNF833P, ZNF84, ZNF844, ZNG1B, ZNRF2, ZNRF2P2, ZNRF3,
ZSCAN12P1, ZSCAN16, ZSCAN22, ZSWIM2, ZSWIM4, ZSWIM7, ZXDA, ZYG11A
